Gene set: K562
Species: Homo sapiens
Database: Enrichr library NCI-60 Cancer Cell Lines
Set type: genes highly expressed in a cancer cell line relative to other lines
Resource: http://biogps.org/downloads/

Genes (639):
MARCHF6, AAK1, ABCF1, ABCF2, ABL1, ABO, ACRV1, ACSM3, ADAM18, ADAMTSL4, ADARB2, ADCY2, ADGB, ADIPOQ, ADRB1, AFF1, AHCTF1, AHI1, AKAP4, AKAP9, ALDH1A2, ALPK1, AMELY, ANK1, ANKRD55,
ANKRD7, ANP32B, APBA2, APBB2, APOBEC3A, APOC1, ARL4A, ARL5A, ASH2L, ATF7IP, ATF7IP2, ATP2B3, ATP4B, ATP5MC3, ATP5PB, ATP5PO, ATRNL1, AURKC, BAHD1, BARX2, BAZ1B, BLVRA, BLVRB, BMP2K, BORCS6,
BRIX1, C9orf78, CACNA1A, CACNB1, CACTIN, CADM3, CAMSAP1, CAPN6, CARD9, CAV3, CBFA2T3, CCL21, CCL27, CCT8, CCZ1, CD101, CD69, CDADC1, CDC45, CDH7, CDK13, CDON, CEACAM3, CEBPE, CELA2A,
CEP152, CEP350, CEP85, CFAP298, CFHR4, CFLAR, CHRM5, CHST2, CIITA, CIRSR, CISH, CLIC2, CLSPN, CNGB1, CNGB3, CNOT4, CNTN2, COL10A1, COMP, CPED1, CPM, CRKL, CROCCP2, CRX, CSN1S1,
CXCR2, CXCR6, CYP2C9, CYP2D6, CYP2U1, CYP4A11, CYP4A22, DAPK2, DCAF15, DCAF16, DCAF4, DGCR5, DGCR8, DHRS11, DHX34, DIAPH1, DISC1, DLEC1, DMC1, DNA2, DNAH2, DNAH9, DNAI1, DNAJC1, DNAJC2,
DNAJC9, DNMT3B, DNMT3L, DNPEP, DNTTIP2, DOCK9, DONSON, DPF3, DPT, DSPP, DUOX2, E4F1, EED, EEF1E1, EFHC2, EGFL7, EIF2B3, EMC3, EPM2AIP1, EPO, ERC2-IT1, ESR1, ESS2, EXD3, EXOSC7,
F2RL3, F7, FADS1, FAM120A, FASTKD1, FBXW4P1, FCGR2A, FCGR2C, FETUB, FGF23, FGFR2, FH, FHOD1, FIRRM, FLJ11292, FPR3, FRAS1, FRMPD4, G6PC1, GABRE, GAGE3, GAL, GAR1, GART, GATA1,
GFI1B, GFM1, GHRHR, GLP1R, GLUL, GLYAT, GNAS, GNB1L, GNL2, GNL3L, GNLY, GNRHR, GOLGA4, GOLGA6A, GOLGA8A, GOLGA8B, GP6, GPLD1, GPR45, GRK6, GRM7, GSE1, GTPBP1, GUCY1A2, GUSBP3,
GYPA, GYPB, GYPE, GZMM, H1-2, H2AC13, H2BC10, H2BC11, H2BC12, H2BC12L, H2BC5, H2BC6, H2BC7, H2BC8, H3C10, H3C12, HABP4, HAT1, HBB, HBBP1, HBD, HBE1, HBZ, HCG2P7, HDDC2,
HECTD3, HEPH, HERC1, HHEX, HIC2, HK1, HLA-DQB1, HMBOX1, HMBS, HMGN5, HMHB1, HOXC8, HOXD9, HRH2, HS3ST1, HSF2BP, HSPA6, HTR1F, HTR4, HTR5A, HTR7, IBA57, IDS, IER2, IGF1,
IGKC, IGLJ3, IGLV3-19, IL12B, IL5RA, INSR, IQCK, IRAK4, ISLR, ITFG2, ITGA2B, ITIH4, JAK2, JARID2, JPH3, JRK, KCNE2, KCNF1, KCNH2, KCNJ6, KEL, KHDC4, KHDRBS2, KIAA0586, KIF25-AS1,
KIR3DS1, KLF1, KLF12, KLF15, KLHDC10, KLHL28, KLK13, KPNB1, KRT10, KRTAP9-9, KSR1, L3MBTL1, LAG3, LCP2, LEPR, LETM1, LILRA1, LILRA4, LILRB5, LINC00474, LMO2, LOC100127972, LOC100130955, LOC100131298, LOC100288671,
LOC100288809, LOC100291367, LOC100293532, LOC145678, LOC399491, LOC51152, LOC81691, LPCAT4, LRIF1, LSM2, LTBP4, LYL1, LYN, LYVE1, LZTR1, MAG, MAGEB1, MAGI1, MAN2A2, MAP1A, MAP3K4, MAPK1, MASP1, MBNL1, MED12,
METTL3, METTL5, MFSD11, MGAT5, MICALL2, MIER2, MIIP, MLLT10, MPC1, MPHOSPH10, MPP1, MR1, MRE11, MRPL2, MS4A3, MTERF1, MTF1, MTF2, MTMR7, MTX2, MUC5AC, MUC5B, MYL4, MYO7A, MYRF,
N4BP2L1, N4BP2L2-IT2, NAA15, NARF, NBEAL2, NCAPH2, NCOR2, NCR2, NDUFA5, NECTIN1, NEFH, NEK1, NEURL1, NEUROD2, NFATC2IP, NFE2, NFRKB, NGB, NGLY1, NIPSNAP3B, NKTR, NKX6-1, NMU, NOX1, NPIPB15,
NQO2, NR2C1, NRDC, NRF1, NSUN5P1, NSUN5P2, NTNG1, NUDT3, NUP205, NUP210, NUP214, NUP43, OCM2, ODR4, OGA, OGFOD2, OMD, ONECUT1, OR10H1, OR1F2P, OR2B6, OR2F2, OR2H1, OR2H2, OR2J3,
OR5I1, OSBPL9, OXSM, P2RX6, PA2G4, PAOX, PAPOLB, PAPPA2, PAX4, PCDHGA8, PCM1, PCTP, PDAP1, PDCD2, PDCD6IP, PDE4A, PDE4DIP, PDLIM3, PDLIM4, PDLIM5, PECAM1, PGGHG, PI4KA, PICALM, PIEZO1,
PIM1, PKLR, PLA2G12A, PLCD1, PLCE1, PLD1, PLD2, PLK3, PLN, PNLIPRP2, PODNL1, POLH, POLR2J4, PON1, POU1F1, POU6F1, PPAT, PPIG, PPIL2, PPM1F, PPP1R3A, PPP2R5A, PRAME, PRDM12, PRKACG,
PRKAR2B, PRKCB, PRO2964, PRPF31, PRPF40A, PRPS1L1, PRRC2C, PRX, PSMB1, PSMD4, PSMD5, PSTPIP2, PTGER3, PTPN1, PTPRT, PURG, PYY2, QTGAL, RABL6, RAD54L, RANBP1, RAP1GAP, RAPGEF4, RBFA, RBM12B,
RBM28, RBM34, RBM41, RBM48, RCL1, REM1, RFX2, RHAG, RHCE, RHO, RHOG, RHOT2, RIMS2, RLF, RO60, ROR2, RPL14, RPL35A, RREB1, RSRP1, RTCA, RTL10, RUNX1, S100A12, SAGE1,
SAMSN1, SATB2, SCAMP1, SCG3, SDF2L1, SEMA3G, SEMG2, SF3A3, SFTPB, SGMS1, SH3PXD2A, SIGLEC5, SKIL, SLC12A1, SLC12A4, SLC15A1, SLC16A3, SLC25A16, SLC25A37, SLC28A2, SLC28A3, SLC34A1, SLC6A1, SLC6A6, SLC9A7,
SMAD4, SMAD6, SMC4, SMIM8, SNAI1, SNAP29, SNHG3, SNRPG, SOCS2, SON, SPAG8, SPAM1, SPC25, SPDEF, SPEN, SPN, SPTA1, SRPX2, SS18L2, SSB, SSX1, SSX2IP, SSX3, SSX5, ST3GAL2,
ST8SIA3, STAB2, STAR, STAT5A, STAT5B, STK38, STXBP6, SUGP2, SYCP1, SYN3, SYP, SYT5, TAF9, TAF9B, TAOK1, TAS2R9, TBCE, TBP, TBR1, TBXA2R, TCF12, TDRKH, TEX28, TEX41, TFAM,
TFB2M, TFR2, THAP7, THOC1, TMC6, TMF1, TMT1A, TNFAIP8, TNPO3, TOP3B, TPR, TRAPPC10, TRD, TRIT1, TRMT1, TRMT2A, TSR3, TTC22, TTC38, TTLL3, TUBGCP2, TUT1, UBAC1, UBE2L3, UBQLN4,
UBXN8, UCHL5, UFD1, UNC45A, UQCRH, URB1, UROD, USP15, USP19, USP20, UTP11, VAPA, VARS1, VAX2, VDR, VIPR2, VPS13D, VPS53, WHR1, WRN, WT1, XK, XPNPEP1, XRCC4, ZBP1,
ZBTB7A, ZDHHC14, ZFP37, ZFPM2, ZKSCAN3, ZMYND8, ZNF175, ZNF205, ZNF235, ZNF280A, ZNF480, ZNF587, ZNF669, ZSCAN12
